GO term: snRNA-activating protein complex
Species: Caenorhabditis elegans
Database: Gene Ontology annotations
Description: A protein complex that recognizes the proximal sequence element of RNA polymerase II and III snRNA promoters.
Identifier: GO:0019185
Synonyms: SNAPc
Parent terms: is a transcription regulator complex
Aspect: cellular component
Evidence codes: IBA biological aspect of ancestor

Genes annotated directly: part of, IBA (8):
- snpc-3.2 (snRNA-activating protein complex subunit 3)
- snpc-1.1 (snRNA-activating protein complex subunit 1)
- snpc-3.1 (snRNA-activating protein complex subunit 3)
- snpc-1.2 (SNAPc (Small Nuclear RNA Activating Complex) homolog)
- snpc-4 (snRNA-activating protein complex subunit 4 homolog)
- snpc-3.4 (snRNA-activating protein complex subunit 3)
- snpc-1.4 (snRNA-activating protein complex subunit 1)
- snpc-1.3 (SNAPc (Small Nuclear RNA Activating Complex) homolog)
